methemoglobinemia
Mus musculus, Alliance of Genome Resources disease annotations

The presence of methemoglobin in the blood, resulting in cyanosis. A small amount of methemoglobin is present in the blood normally, but injury or toxic agents convert a larger proportion of hemoglobin into methemoglobin, which does not function reversibly as an oxygen carrier. Methemoglobinemia may be due to a defect in the enzyme NADH methemoglobin reductase (an autosomal recessive trait) or to an abnormality in hemoglobin M (an autosomal dominant trait). (Dorland, 27th ed)

Identifier: DOID:10783
Synonyms: methemoglobinemias
Parent terms: is a hemoglobinopathy
Child terms with annotated genes: methemoglobinemia and ambiguous genitalia (1)
Evidence codes: IEA electronic annotation

Associated genes (10):
- Hbb-bs (hemoglobin, beta adult s chain): implicated via orthology, IEA based on HBB (Hsa)
- Hba-a1 (hemoglobin alpha, adult chain 1): implicated via orthology, IEA based on HBA1 (Hsa)
- Hbb-bh2 (hemoglobin beta, bh2): implicated via orthology, IEA based on HBB (Hsa)
- Hbb-b2 (hemoglobin, beta adult minor chain): implicated via orthology, IEA based on HBB (Hsa)
- Hbb-bt (hemoglobin, beta adult t chain): implicated via orthology, IEA based on HBB (Hsa)
- Cyb5a (cytochrome b5 type A (microsomal)): implicated via orthology, IEA based on CYB5A (Hsa)
- Cyb5r1 (cytochrome b5 reductase 1): implicated via orthology, IEA based on T05H4.4 (Cel)
- Hba-a2 (hemoglobin alpha, adult chain 2): implicated via orthology, IEA based on HBA1 (Hsa)
- Hbb-b1 (hemoglobin, beta adult major chain): implicated via orthology, IEA based on HBB (Hsa)
- Cyb5r3 (cytochrome b5 reductase 3): implicated via orthology, IEA based on CYB5R3 (Hsa), T05H4.4 (Cel)
